# Schwann cells, Neural crest

Organism: Danio rerio
Source: singleCellBase
Tissue: Neural crest

Markers, PMID 31140974 (2):
- fstl3 (follistatin like 3)
- mbpa (myelin basic protein a)

Papers: Thyroid hormone regulates distinct paths to maturation in pigment cell lineages
